Organism: Rattus norvegicus
Source: Gene Ontology annotations
Aspect: biological process
Evidence codes: IDA direct assay; IMP mutant phenotype

Genes annotated directly (2):
- Trak2 (trafficking kinesin protein 2): involved in, IMP PMID:23395375
- Wasf1 (WASP family member 1): involved in, IDA (occurs in hippocampal formation) PMID:18287015; IMP (occurs in hippocampal formation) PMID:18287015

GO term: dendritic transport of mitochondrion
The directed movement of mitochondria along microtubules in nerve cell dendrites.
Identifier: GO:0098939
Parent terms: is a mitochondrion transport along microtubule; is a dendritic transport
